Organism: Homo sapiens
Source: miEAA, miRWalk Organs mature

microRNAs (11):
hsa-miR-637, hsa-miR-30c-5p, hsa-miR-26a-5p, hsa-miR-433-3p, hsa-miR-34c-5p, hsa-miR-125a-5p, hsa-miR-346, hsa-miR-34b-3p, hsa-miR-199a-5p, hsa-miR-29b-3p, hsa-miR-125b-5p

microRNA set: Osteoblasts
